Organism: Macaca mulatta
Source: Gene Ontology annotations
Aspect: biological process
Evidence codes: IEA electronic annotation

Genes annotated directly: involved in, IEA (5):
- EPHB3 (EPH receptor B3)
- RTN4RL1 (reticulon 4 receptor like 1)
- RTN4R (reticulon 4 receptor)
- EPHB2 (EPH receptor B2)
- RTN4RL2 (reticulon 4 receptor like 2)

Further genes annotated to more specific terms (3):
C11H12orf57 PAFAH1B1 SZT2

GO term: corpus callosum development
The process whose specific outcome is the progression of the corpus callosum over time, from its formation to the mature structure. The corpus callosum is a thick bundle of nerve fibers comprising a commissural plate connecting the two cerebral hemispheres. It consists of contralateral axon projections that provide communication between the right and left cerebral hemispheres.
Identifier: GO:0022038
Parent terms: is a animal gross anatomical part developmental process; part of telencephalon development
Child terms with annotated genes: corpus callosum morphogenesis (3)
